GO term: hyperosmotic salinity response
Species: Bos taurus
Database: Gene Ontology annotations
Description: Any process that results in a change in state or activity of a cell or an organism (in terms of movement, secretion, enzyme production, gene expression, etc.) as a result of detection of, or exposure to, an increase in the concentration of salt (particularly but not exclusively sodium and chloride ions) in the environment.
Identifier: GO:0042538
Synonyms: response to hyperosmotic salt stress
Parent terms: is a hyperosmotic response; is a response to salt stress
Aspect: biological process
Evidence codes: IMP mutant phenotype

Genes annotated directly (1):
- IGF1 (insulin like growth factor 1): involved in, IMP PMID:8713639
